REACTOME_CHOLESTEROL_BIOSYNTHESIS_VIA_DESMOSTEROL_BLOCH_PATHWAY
Mus musculus, MSigDB 2026.2.Mm, Reactome pathways

Cholesterol biosynthesis via desmosterol (Bloch pathway)

Exact source: R-MMU-6807047

Members (10):
Cyp51, Dhcr24, Dhcr7, Ebp, Hsd17b7, Lbr, Msmo1, Nsdhl, Sc5d, Tm7sf2
